Organism: Mus musculus
Source: Gene Ontology annotations
Aspect: biological process
Evidence codes: IBA biological aspect of ancestor; IDA direct assay; IEA electronic annotation; IGI genetic interaction; IMP mutant phenotype; ISA sequence alignment; ISO sequence orthology; ISS sequence or structural similarity

Genes annotated directly (24):
- Arv1 (ARV1 homolog, fatty acid homeostasis modulator): involved in, IBA
- Cwh43 (cell wall biogenesis 43 C-terminal homolog): involved in, IBA
- Dpm1 (dolichyl-phosphate mannosyltransferase subunit 1, catalytic): acts upstream of or within, IMP (occurs in T cell) PMID:9535917; ISO | involved in, ISS; IEA; ISO
- Dpm2 (dolichyl-phosphate mannosyltransferase subunit 2, regulatory): acts upstream of or within, ISO PMID:9724629 | involved in, ISS; ISO
- Gpaa1: acts upstream of or within, ISS PMID:10393431 | involved in, IEA
- Pgap1 (post-GPI attachment to proteins 1): involved in, ISO
- Pgap2 (post-GPI attachment to proteins 2): involved in, ISS; IBA; ISO
- Piga: acts upstream of or within, IMP PMID:8611683 | involved in, IEA; IBA
- Pigb: involved in, IBA; IEA; ISO
- Pigf: involved in, IDA PMID:10781593; IEA; IBA; ISO
- Pigg: acts upstream of or within, ISO PMID:15632136 | involved in, IEA; IBA
- Pigk: involved in, IEA
- Pigl: involved in, ISS; IEA; ISO
- Pign: involved in, IDA PMID:10574991; IMP PMID:10574991; IEA; IBA
- Pigo: involved in, IDA PMID:10781593; IMP PMID:10781593; IMP PMID:28337824; IEA; 2 more
- Pigp: acts upstream of or within, IMP PMID:10944123 | involved in, IEA; ISS; IBA; ISO
- Pigq: acts upstream of or within, IMP PMID:10373468; IGI with PomBase:SPBC30D10.11 PMID:9729469; IGI with SGD:S000003448 PMID:9729469 | involved in, IEA; ISS; IBA; ISO
- Pigs: involved in, IEA
- Pigt: involved in, IEA
- Pigv: involved in, IEA; IBA; ISO
- Pigyl: involved in, IBA; IEA
- Pigz: involved in, IBA; IEA; ISO
- Pyurf (Pigy upstream reading frame): acts upstream of or within, ISA PMID:16162815
- Slc30a5 (solute carrier family 30 (zinc transporter), member 5): acts upstream of positive effect, ISS; ISO

Genes annotated directly: involved in, IEA; ISS; IBA; ISO (5):
Pgap4, Pigc, Pigh, Pigm, Pigw

Genes annotated directly: involved in, IEA; ISO (4):
Mppe1, Pgap3, Pigu, Pigx

GO term: GPI anchor biosynthetic process
The chemical reactions and pathways resulting in the formation of a glycosylphosphatidylinositol (GPI) anchor that attaches some membrane proteins to the lipid bilayer of the cell membrane. The phosphatidylinositol group is linked via the C-6 hydroxyl residue of inositol to a carbohydrate chain which is itself linked to the protein via an ethanolamine phosphate group, its amino group forming an amide linkage with the C-terminal carboxyl of the protein. Some GPI anchors have variants on this canonical linkage.
Identifier: GO:0006506
Synonyms: glycosylphosphatidylinositol biosynthesis; glycosylphosphatidylinositol biosynthetic process; GPI anchor anabolism; GPI anchor biosynthesis; GPI anchor formation; GPI anchor synthesis
Parent terms: is a GPI anchor metabolic process; is a glycolipid biosynthetic process; is a glycerophospholipid biosynthetic process; part of GPI anchored protein biosynthesis
